TG(18:0/20:4(5Z,8Z,11Z,14Z)/20:5(5Z,8Z,11Z,14Z,17Z))
Homo sapiens, Harmonizome dataset HMDB Metabolites of Enzymes

Link: http://www.hmdb.ca/metabolites/HMDB45204
Set type: metabolite
Association: protein-metabolite associations by manual literature curation
Measurement: association by literature curation

Genes (34):
APOA1, APOA4, APOA5, APOB, APOC3, APOE, CD36, CEL, CES1, CETP, CPT1A, CPT1B, CPT2, DGAT1, DGAT2, LIPA, LIPC, LIPE, LIPF, LIPG, LPL, MGLL, MOGAT1, MOGAT2, MOGAT3,
MTTP, P4HB, PLB1, PNLIP, PNLIPRP1, PNLIPRP2, PNPLA3, PNPLA4, SLC27A1
